Organism: Homo sapiens
Source: Rat Genome Database disease ontology annotations
Evidence codes: IAGP association of genotype and phenotype

Genes annotated directly (1):
- CACNA1B (calcium voltage-gated channel subunit alpha1 B): IAGP from ClinVar; IAGP from OMIM; IAGP from ClinVar PMID:16199547; 3 more

Disease: Neurodevelopmental Disorder with Seizures and Nonepileptic Hyperkinetic Movements
An autosomal recessive severe neurologic disorder characterized by delayed psychomotor development with inability to walk or speak, early-onset refractory seizures, and nonepileptic hyperkinetic movement disorders, including myoclonus dystonia and dyskinesias. Patients require tube feeding.
Identifier: DOID:9001474
Synonyms: CACNA1B-RELATED CONDITION; CACNA1B-RELATED DISORDERS; NEDNEH
Parent terms: is a epilepsy; is a Neurodevelopmental Disorders
